# Signal regulatory protein (SIRP) family interactions

Organism: Homo sapiens
Source: Harmonizome dataset Reactome Pathways
Set type: pathway
Association: protein-pathway associations from curated pathways
Measurement: association by literature curation

Genes (13):
- FYB1 (FYN binding protein 1)
- GRB2 (growth factor receptor bound protein 2)
- CD47 (CD47 molecule)
- SKAP2 (src kinase associated phosphoprotein 2)
- PTPN11 (protein tyrosine phosphatase non-receptor type 11)
- TYROBP (transmembrane immune signaling adaptor TYROBP)
- SRC (SRC proto-oncogene, non-receptor tyrosine kinase)
- PTPN6 (protein tyrosine phosphatase non-receptor type 6)
- PTK2 (protein tyrosine kinase 2)
- PTK2B (protein tyrosine kinase 2 beta)
- SIRPA (signal regulatory protein alpha)
- SIRPG (signal regulatory protein gamma)
- SIRPB1 (signal regulatory protein beta 1)

Link: http://www.reactome.org/PathwayBrowser/#/R-HSA-391160
